Organism: Homo sapiens
Source: DISEASES (Jensen lab), knowledge channel; confidence from 1 to 5

Genes annotated directly (1):
- GFAP (glial fibrillary acidic protein): confidence 5, MedlinePlus

Term: Alexander disease
A leukodystrophy that is characterized by the destruction of white matter and the formation of Rosenthal fibers consisting of abnormal clumps of protein that accumulate in astrocytes.
Identifier: DOID:4252
Synonyms: Alexander's disease; Alexanders disease; Alexanders Leukodystrophy; ALXDRD; Demyelinogenic Leukodystrophy; dysmyelinogenic leukodystrophy
Parent terms: is a autosomal dominant disease; is a leukodystrophy; is a Nervous System Heredodegenerative Disorders
